Organism: Homo sapiens
Source: Harmonizome dataset TargetScan Predicted Conserved microRNA Targets
Set type: microRNA
Association: target gene-microRNA associations predicted using conserved miRNA seed sequences
Measurement: association by computational motif search

Genes (183):
DNAJC8, TNS3, SLC45A3, OSGEP, PPM1E, TBP, ZC3H15, PITPNB, EEA1, PTPN11, DPY19L4, MAP4K4, PPP2R5A, SCAI, DDX46, ZNF674, ATP6V1C1, SSR3, SFMBT2, CUX2, MAP2, BKGD, SHFL, FAM133A, DUSP4,
ADNP2, TTLL4, STX16, MAP7D3, GFPT2, ACADSB, LRP8, CSMD1, GCLM, ABCB10, SHOC2, KPNA1, RASL11A, TTC7B, KLRF1, SNAP23, SOS2, ARID4A, PAK6, RNF115, PTCH1, PRKAA1, ELAVL1, JMY, USP37,
SAR1A, MYT1L, CSNK1G1, GALNT17, ADAMTS17, LRRTM3, UPF1, DAZL, SLC30A4, ZC3H4, TANGO6, VAPA, PNOC, TFE3, UBFD1, KALRN, ASH1L, STK4, NCOA7, PER2, LMO3, PDS5A, SOX11, ATP11B, OTUD6B,
LMLN, OPCML, ARGLU1, LIX1, NATD1, CEMIP, CCDC6, SMARCC1, UBN1, CYB561D1, NOVA1, PAPOLG, ADGRL2, FGFBP3, SNX11, EIF2S2, NHLH2, WASF3, ZNF608, DCUN1D5, SLC25A15, CSRNP3, ZBBX, RAPGEF5, BMPER,
ORC4, CAMTA2, CCER1, TBC1D12, FAM20B, WIPF3, GPBP1, BSDC1, SRGAP3, CCDC50, ZNF148, TMPPE, SKI, ASB7, JPH4, PHF8, NEO1, ZFYVE26, CCNT2, DBNL, MNT, KIAA1671, CNBP, ERCC6L2, GNS,
SAMD4A, HYCC1, MAFG, TBKBP1, DIXDC1, USP27X, PDE4D, SDK1, TMEM167A, SCNM1, VPS13C, TNFAIP8L2-SCNM1, MEX3A, TLN1, SIK2, TCEANC2, ARHGAP31, MARK2, ACVR2A, CBX4, STX1B, KIAA0232, E2F7, CBX5, XPO4,
CCDC142, CASK, ATG9A, CPEB4, ZNF322, MED1, CCR1, LCOR, SNX27, PELI2, ZNF518B, HLF, LARP4, APBA1, QKI, LPP, NUFIP2, HTR2C, MIB1, PANK1, KCTD20, ANTXR2, GDF11, ZNF24, CALM1,
HS6ST3, APOLD1, GABRB2, TNRC6C, RORA, MLEC, XYLT1, IDS

Set: hsa-miR-4714-5p
Link: http://www.targetscan.org/cgi-bin/targetscan/vert_70/targetscan.cgi?mirg=hsa-miR-4714-5p
